Relations of Homo sapiens KCNE5 in MSigDB transcription factor motif sets, through Pathway Commons

KCNE5 has its expression controlled by ESRRA; HNF4A; MAZ; MYOD1; NF1; NR2F2; PITX2; PPARA; PTF1A; SP1; TCF3; TFAP4; ZEB1.